Organism: Bos taurus
Source: Gene Ontology annotations
Aspect: molecular function
Evidence codes: IEA electronic annotation; ISS sequence or structural similarity

Genes annotated directly (3):
- CBR1 (carbonyl reductase 1): enables, IEA; ISS
- CBR3 (carbonyl reductase 3): enables, IEA
- MGC127133 (20-beta-hydroxysteroid dehydrogenase-like): enables, IEA

GO term: 15-hydroxyprostaglandin dehydrogenase (NADP+) activity
Catalysis of the reaction: NADP+ + prostaglandin E(1) = 15-dehydro-prostaglandin E1 + H+ + NADPH.
Identifier: GO:0047021
Parent terms: is a oxidoreductase activity, acting on the CH-OH group of donors, NAD or NADP as acceptor
